GO term: nucleotide transport
Species: Candida albicans SC5314
Database: Gene Ontology annotations
Description: The directed movement of a nucleotide, any compound consisting of a nucleoside that is esterified with (ortho)phosphate, into, out of or within a cell.
Identifier: GO:0006862
Parent terms: is a organophosphate ester transport; is a nucleobase-containing compound transport
Child terms with annotated genes: pyrimidine nucleotide transport (1); purine nucleotide transport (5); FAD transport (3); nucleotide transmembrane transport (3)
Aspect: biological process
Evidence codes: IEA electronic annotation

Genes annotated directly (2):
- CAALFM_C209610WA (NAD+ transporter): acts upstream of or within, IEA
- CAALFM_C701880CA (flavin adenine dinucleotide transporter): acts upstream of or within, IEA

Further genes annotated to more specific terms (8):
FLC2, PET9, CAALFM_C204180CA, FLC3, CAALFM_C209510CA, SLY41, FLC1, RIM2
